Set: PMC4797273-supp Gkv1281 nar-02445-met-n-2015-File009.xlsx-Supp Tab S3A A549-Table S3 Prediction Accuracies Of CTCF-TF Co-Occupancy In The A A549 B GM12878 C H1-hESC D HepG-2 And E K562 Cell Lines CTCF
Species: Homo sapiens
Database: Enrichr library Rummagene transcription factors
Study: PMC4797273
Set type: gene sets mined from supplementary tables of open-access papers
Resource: https://rummagene.com/

Genes (10):
ATF3 BCL3 ELF1 EP300 ETS1 REST SIX5 TCF12 USF1 YY1
